# PMC11240352__F1

Organism: Homo sapiens
Source: Harmonizome dataset PFOCR Pathway Figure Associations 2024
Set type: pathway
Association: protein-pathway associations extracted from figures in published literature
Measurement: association by literature curation

Genetic and nongenetic mechanisms of CRC resistance to cetuximab (Pathway Figure Optical Character Recognition, )

Genes (7):
BRAF, HGF, IGF1R, EGFR, ZEB1, PTEN, CDH1

Study: PMC11240352
Link: https://pfocr.wikipathways.org/figures/PMC11240352__F1.html
